GO term: 'de novo' AMP biosynthetic process
Species: Pseudomonas aeruginosa PAO1
Database: Gene Ontology annotations
Description: The chemical reactions and pathways resulting in the formation of adenosine monophosphate (AMP) from inosine 5'-monophosphate (IMP).
Identifier: GO:0044208
Parent terms: is a AMP biosynthetic process
Aspect: biological process
Evidence codes: IBA biological aspect of ancestor; IEA electronic annotation

Genes annotated directly (4):
- PA3516 (adenylosuccinate lyase): involved in, IBA
- PA3517 (adenylosuccinate lyase): involved in, IBA; IEA
- purA (adenylosuccinate synthetase): involved in, IBA; IEA
- purB (adenylosuccinate lyase): involved in, IEA
